Transcription factor: ZNF695 (zinc finger protein 695)
Organism: Homo sapiens
Source: ChEA3 tissue library, lymphatic
Content: genes co-expressed with the factor in samples of this tissue

Co-expressed genes (300):
TASOR2, PEX13, MAN1A2, MKRN5P, ACER2, HEATR1, NIPAL1, NAA25, ANAPC1, AC006539.3, TAS2R30, AL109923.1, GPATCH2, NUFIP2, SKP2, ADAM10, SLC35F5, SANBR, TUBB8P1, AHCTF1, LRRC19, ZNF91, ARFGEF1, RANBP2, TPR,
PSCA, TMEM97, MIA2, RANBP17, UTP20, MCM8, DENND2C, TOR1AIP2, ZNF440, RP11-598P20.3, QSER1, NF1, HCAR1, PPP6R3, TRIM33, ELF5, FNDC3B, GOLGB1, ZNF486, DENND4C, HMGB3P9, GOLGA4, CDK4P1, POLR1A, BNIP3P8,
ASCC3, MGA, FBXO22, PDE12, TMEM45B, SLC30A1, TMTC3, ZC3HAV1L, NUDT19P5, NEBL, TRIP11, ZNF484, CPSF2, ACOX1, TOMM34, GRHL3, UPK3B, KCNV1, NECTIN4, LARP1B, SLC26A2, UGGT2, FKTN, UPK1B, PRKDC,
RP1-39G22.4, ZC3H14, AC026348.1, PHLPP1, SACK1B, HSD3B1, RP11-313J2.1, CD2AP, QTRT2, ZNF66, RP11-484L7.2, ZNF826P, SKIL, FERMT1, RP11-568G11.4, DLGAP1, BNIP3P24, FAM151B, ANKRD28, AFF4, DNAJC3, BMP3, SUV39H2, PBRM1, RGS17,
RP11-1217F2.22, RPL31P20, GUF1, ZNF616, ZNF732, KIF5B, HLCS, PLA2G2F, CDKL5, SELENOI, EVPL, DNMT3B, SP6, VGLL1, POLR3B, SRFBP1, RP11-575G13.2, CHD6, DNM1L, ADGRF4, RP11-444E17.6, CHD8, RP11-56H7.2, GADL1, RP11-192M23.1,
RP11-9J18.1, ZNF670-ZNF695, TRIP12, APC, CACUL1, IREB2, SOWAHB, SLC30A2, CDCA4P4, TOX3, PPAT, PTPRR, MBNL3, RP11-210N13.1, NAA15, EEA1, AL138706.1, SPICE1, ANGPT4, RPL5P16, ZNF415P1, CSE1L, RPL7L1P2, FAM135A, S100G,
AC091492.2, PLEKHA8, CST6, SCNN1G, INTS2, PCDHB13, HOXA13, CXADR, MACF1, RP4-593M8.1, CTB-167G5.6, VMA21, EIF4A2P2, GFPT1, TSEN2, XPO4, SIKE1, CLCC1, TDRD1, GPR15LG, DYNC1H1, THOC2, FAHD2P1, KTN1, LIPG,
EFR3A, ITGB1, RP11-174F8.1, HAUS6, RP5-862P8.2, HACD3, PRLR, GSTO2, HYKK, UGGT1, RP11-8L18.3, VGLL3, BNIP3P39, ZNF726, GRHL1, TUT7, SLC30A7, RP11-255H23.5, GPLD1, RP11-30B1.1, FREM2, RP11-84C10.1, TEX10, FZD5, CRH,
HSPE1P26, HAVCR1, CTC-339O9.2, SLC39A2, RP11-601H16.1, SECISBP2L, TIMM9P2, NOP56P2, RP4-814D15.1, SYT16, RNF223, AKAP9, SLF2, PTBP3, RP11-15J10.8, POLR1G, ZNF407, SLC52A3, DHRS2, CTC-559E9.13, RP11-138C24.2, XRCC2, ZDHHC23, KRT20, KIF3B,
TTI1, ACE2, VSIG2, MLH3, CAND1, FAT1, SLC60A2, RP11-1264N5.1, AL022344.2, COL10A1, CLASP2, OFCC1, EPPIN, IGFL3, TBL1XR1, CSPP1, RP11-184J23.2, SPINT1, PANK3, GUCA2A, ZFYVE16, MTAP, SLC12A2, NIPAL3, CTD-2269E23.3,
RP11-165N19.2, HUWE1, MAGEA5P, ANO6, USP45, AC008132.14, ZFR, AP000705.8, SOX14, TTC3, ZNF268, RP11-959I15.1, AMOT, CYCSP6, RP11-691F15.1, PPM1H, BMP2KL, RP11-777B9.5, PROM2, NEU3, ISM2, PCDHGA7, MIB1, ZMYM1, GINS1,
IARS1, RDX, PSORS1C2, CTD-2542C24.14, IGSF3, RP11-176H8.1, TIGD1, GPSM2, CCNYL2, PCDH10, RAX2, CEP295, PTPDC1, BRWD1, PRDM7, SLC35D4, IGFL2, RP11-100E13.3, KLHL11, PLEKHG6, FKBP14, POU5F2, GALNT1, CHD9, USP34
